Organism: Aspergillus nidulans FGSC A4
Source: Gene Ontology annotations
Aspect: biological process
Evidence codes: IBA biological aspect of ancestor

Genes annotated directly (1):
- ANIA_07955 (protein furG): involved in, IBA

GO term: 5-amino-1-ribofuranosylimidazole-4-carboxamide transmembrane transport
The process in which 5-amino-1-ribofuranosylimidazole-4-carboxamide is transported across a membrane.
Identifier: GO:1903088
Parent terms: is a azole transmembrane transport; is a carbohydrate derivative transport
